# FMN transmembrane transporter activity

Organism: Dictyostelium discoideum
Source: Gene Ontology annotations
Aspect: molecular function
Evidence codes: IBA biological aspect of ancestor

Enables the directed movement of flavine mononucleotide (FMN) from one side of a membrane to the other.

Genes annotated directly (1):
- mcfQ (mitochondrial substrate carrier family protein): enables, IBA

Identifier: GO:0044610
Synonyms: flavine mononucleotide transmembrane transporter activity
Parent terms: is a nucleotide transmembrane transporter activity; is a carbohydrate derivative transmembrane transporter activity
